Organism: Saccharomyces cerevisiae
Source: YeastEnrichr library GO Biological Process 2018
Set type: genes annotated to a Gene Ontology biological process

Genes (53):
- ACC1 (acetyl-CoA carboxylase ACC1)
- CMD1 (calmodulin)
- CSE1 (importin-alpha export receptor)
- GPN2 (GTPase GPN2)
- GPN3 (putative signal sequence-binding GTPase GPN3)
- GSP1 (Ran GTPase GSP1)
- GSP2 (Ran GTPase GSP2)
- IWR1 (Iwr1p)
- KAP104 (Kap104p)
- KAP114 (karyopherin KAP114)
- KAP120 (karyopherin KAP120)
- KAP122 (Kap122p)
- KAP123 (karyopherin KAP123)
- KAP95 (karyopherin beta)
- MLP1 (Mlp1p)
- MOG1 (Ran GTPase-binding protein MOG1)
- MTR10 (mRNA transport regulator MTR10)
- MTR2 (Mtr2p)
- NAP1 (histone chaperone NAP1)
- NIC96 (linker nucleoporin NIC96)
- NMD5 (Nmd5p)
- NPA3 (GTPase NPA3)
- NSP1 (FG-nucleoporin NSP1)
- NTF2 (Ran GTPase-binding protein NTF2)
- NUP1 (FG-nucleoporin NUP1)
- NUP100 (FG-nucleoporin NUP100)
- NUP116 (FG-nucleoporin NUP116)
- NUP120 (Nup120p)
- NUP133 (Nup133p)
- NUP145 (nucleocytoplasmic transporter NUP145)
- NUP157 (Nup157p)
- NUP170 (Nup170p)
- NUP188 (Nup188p)
- NUP2 (nucleoporin NUP2)
- NUP49 (FG-nucleoporin NUP49)
- NUP53 (FG-nucleoporin NUP53)
- NUP57 (FG-nucleoporin NUP57)
- NUP82 (linker nucleoporin NUP82)
- NUP84 (Nup84p)
- NUP85 (Nup85p)
- PBS2 (mitogen-activated protein kinase kinase PBS2)
- POM152 (Pom152p)
- POM34 (Pom34p)
- PSE1 (importin PSE1)
- RNA1 (GTPase-activating protein RNA1)
- RTG2 (Rtg2p)
- RTP1 (Rtp1p)
- SEC61 (translocon subunit SEC61)
- SRP1 (karyopherin alpha)
- SXM1 (Sxm1p)
- SYO1 (Syo1p)
- WTM1 (transcriptional modulator)
- YRB1 (Ran GTPase-binding protein YRB1)

Set: protein import (GO:0017038)
